Organism: Homo sapiens
Source: DSigDB
Evidence: approved drug, ChEMBL activity

Targets (1):
- CYP2D6 (cytochrome P450 family 2 subfamily D member 6 (gene/pseudogene)): AC50 7943.28 nM; Potency 7943.3 nM

Compound: flavoxate
